Gene list: mest
Organism: Homo sapiens
Source: Harmonizome dataset GeneRIF Biological Term Annotations
Set type: biological term
Association: gene-biological term associations from literature-supported statements describing functions of genes
Measurement: association by literature curation
mesoderm specific transcript. This gene encodes a member of the alpha/beta hydrolase superfamily. It is imprinted, exhibiting preferential expression from the paternal allele in fetal tissues, and isoform-specific imprinting in lymphocytes. The loss of imprinting of this gene has been linked to certain types of cancer and may be due to promotor switching. The encoded protein may play a role in development. Alternatively spliced transcript variants encoding multiple isoforms have been identified for this gene. Pseudogenes of this gene are located on the short arm of chromosomes 3 and 4, and the long arm of chromosomes 6 and 15. [provided by RefSeq, Dec 2011] (NCBI Entrez Gene Database, 4232)

Genes (13):
- ARMCX2 (armadillo repeat containing X-linked 2)
- CEP41 (centrosomal protein 41)
- COL1A1 (collagen type I alpha 1 chain)
- COPG2 (coat protein complex I subunit gamma 2)
- DLK1 (delta like non-canonical Notch ligand 1)
- H19 (H19 imprinted maternally expressed transcript)
- L1TD1 (LINE1 type transposase domain containing 1)
- MDK (midkine)
- MEG3 (maternally expressed 3)
- MEST (mesoderm specific transcript)
- MIR335 (microRNA 335)
- MLH1 (mutL homolog 1)
- PLAGL1 (PLAG1 like zinc finger 1)
